Set: BL3114 (PPP4R1)
Species: Homo sapiens
Database: Harmonizome dataset NURSA Protein Complexes
Set type: protein complex
Association: protein-protein complex associations by identification of protein in complex recovered using IP-MS
Measurement: protein complex by immuno-precipitation followed by mass spectrometry

Genes (353):
EEF1A2, YWHAE, LMNB2, LIMCH1, POLR1G, GTF3C1, KIF21A, EPB41L2, RAD21, ENO3, MRE11, CAPN1, ANXA2, IRS2, SEPTIN9, HNRNPA1, TUBB4B, CAPRIN1, WAPL, SMCHD1, LDHB, PPP4C, KPNB1, TBL3, ACTN4,
NFRKB, HSPB1, SERBP1, ALYREF, HNRNPU, GTF3C4, HLTF, DHX15, TARS1, AIMP2, MSH4, RARS1, ENO1, SHMT1, GTF3C3, ALDOA, TP53BP1, S100A9, DNM2, PHF8, TOP2B, YWHAZ, CAND1, VCL, EIF5B,
UBA1, RFC4, TUBB6, ANLN, PSME3, GPI, RANGAP1, WNK1, PRKDC, PRPF19, PDHX, FLNB, ACLY, ARHGAP29, ZYX, NACC1, RRP1, DSG1, FIP1L1, CCT4, POLR3A, ILF3, HDAC1, MATR3, PAF1,
TPR, GARS1, NCOA4, SHMT2, FTH1, SFPQ, SRP14, EFTUD2, TAF10, AARS1, TUBB, DFFA, HNRNPAB, VARS1, CLTCL1, RPLP0, RACGAP1, RIF1, KDM1A, PRDX1, PPP6R3, HNRNPF, PPP6C, RFC5, CDC5L,
NUP153, DDB1, PCNA, KIF21B, RELA, CASP10, TRRAP, RPL7, PLEKHH3, RPS4X, PSME2, SND1, EPPK1, EIF4A3, TRIP13, DCD, SMARCA5, TKT, SEPTIN7, TOP1, PHGDH, PPP6R2, CCDC6, CAPZA1, CFAP65,
SEPTIN2, CSTA, SF3B2, SET, U2AF2, DDX3Y, ARHGEF2, HNRNPD, BRCC3, TRIM28, PPIA, UBN2, CPSF6, TARDBP, NBEAL2, MEF2A, GANAB, TUBA3E, PDHA1, TUBA1B, DDX17, SFN, SMC1A, CRAT, SNRPC,
THAP2, INO80, AHCY, PCMT1, GTF2I, UBR5, RANBP2, MTHFD1, BUB3, VCP, EPRS1, YWHAG, NUMA1, DYNLL2, FHL3, MAP4, BORCS5, RBM39, RFC2, CNOT12, NUCLEOLIN, PRPF8, RCN1, RPL23A, DYNC1H1,
TUBB2A, HSPA1B, IARS1, MTREX, AKR1B1, UTP20, HSPA2, PSME1, RPRD2, PDHB, HNRNPK, CBR1, TPI1, ANKRD28, DDX50, HCFC1, SPSB1, POLR3C, SEC16A, SPTBN1, ELOB, GTF3C2, KIF23, FHL2, CLASP1,
NDRG1, TAF6, PGK1, RBM45, HSPD1, EEF2, EXOSC10, PML, LMNA, DDN, ACTG1, YWHAQ, CCAR2, TRIM21, B3GLCT, IQGAP1, PBRM1, TAF9, U2AF1, RFC1, PPP2CA, DIABLO, SMARCC2, PPIB, DDX46,
GCN1, TCOF1, NUP214, EEF1G, MSH2, RPS27A, PPP6R1, SNRNP200, XRCC6, PFKM, ABCF1, PSMB2, ARHGEF12, PRDX2, HSPA8, AHNAK, SCAF8, DIDO1, RPL19, LDHA, H2BC10, EP400, SNRPD2, EEF1A1, HRNR,
PFKP, FTL, FNBP4, FUBP1, ELOC, SMC3, DDX23, SSRP1, UIMC1, HSPA4, HSPA5, PTEN, SF3B3, CCT8, RUVBL2, HNRNPM, TBC1D4, UBA52, CLTC, HUWE1, DHX9, LARS1, ACTL6A, TOP2A, BABAM1,
RPL22, ACTC1, SNRPB2, HNRNPA2B1, SPTAN1, HSP90AB1, SMC2, FLNA, SMARCA4, LTK, PARP1, PPP4R1, GAPDH, HTRA2, RTRAF, PSMB1, RPLP2, KARS1, POLR3B, CCAR1, SAFB, PLIN3, TUBB7P, SP1, ABRAXAS1,
AHCTF1, ANXA1, HSP90B1, FASN, UBAP2L, PDIA4, H2AC8, RAN, POLQ, SQSTM1, PCBP1, MARS1, PUF60, MCM7, EIF2S1, ACTB, EEF1D, DSP, CCT5, ACTG2, EZR, IKBKG, CUL4A, ARG2, MDC1,
NCOA5, PRPF4, HSPA1L, DDX5, PCBP2, S100A7, RPL11, RAD50, KHSRP, HNRNPR, HSPA6, TUBGCP2, DLAT, EEF1B2P3, ANKRD40, SF3B1, NPM1, VIM, CNOT1, C4B, PKM, CRBN, BABAM2, NFIL3, POLR1A,
HSP90AA1, PGAM1, TUBA1C
